# atrophy of testis

Organism: Danio rerio
Source: Alliance of Genome Resources disease annotations
Evidence codes: IEA electronic annotation

Associated genes (1):
- brca2 (BRCA2 DNA repair associated): implicated via orthology, IEA based on Brca2 (Rno)

Identifier: DOID:11994
Parent terms: is a testicular disease
